# RELA (RELA proto-oncogene, NF-kB subunit) (part 12 of 15)

Organism: Homo sapiens
Source: GTRD 20.06
Method: at least one ChIP-seq meta-cluster of the factor in the promoter, -1000 to +100 bp from the transcription start site

Bound genes, continued:
MTCO2P6, MTCO2P8, MTCO2P9, MTCO3P12, MTCO3P2, MTCO3P21, MTCO3P22, MTCO3P47, MTCO3P9, MTCP1, MTCYBP18, MTCYBP19, MTCYBP23, MTCYBP3, MTCYBP37, MTCYBP42, MTDH, MTDHP1, MTDHP3, MTDHP4, MTERF1, MTERF2, MTERF3, MTERF4, MTF1,
MTF2, MTFMT, MTFP1, MTFR1, MTFR1L, MTFR2, MTG1, MTG2, MTHFD1, MTHFD1L, MTHFD2, MTHFD2L, MTHFD2P1, MTHFD2P3, MTHFD2P7, MTHFR, MTHFS, MTHFSD, MTIF2, MTIF3, MTLN, MTM1, MTMR1, MTMR10, MTMR11,
MTMR12, MTMR14, MTMR2, MTMR3, MTMR4, MTMR7, MTMR9, MTMR9LP, MTNAP1, MTNAP1P1, MTND1P11, MTND1P15, MTND1P18, MTND1P2, MTND1P21, MTND1P24, MTND1P34, MTND1P9, MTND2P12, MTND2P28, MTND2P33, MTND2P40, MTND2P8, MTND3P1, MTND3P13,
MTND3P21, MTND3P25, MTND4LP1, MTND4LP24, MTND4LP26, MTND4LP7, MTND4P12, MTND4P15, MTND4P16, MTND4P24, MTND4P6, MTND5P11, MTND5P12, MTND5P19, MTND5P2, MTND5P42, MTND5P8, MTND6P12, MTND6P17, MTND6P19, MTND6P2, MTND6P20, MTND6P22, MTND6P3, MTND6P4,
MTND6P7, MTNR1A, MTNR1B, MTO1, MTOR, MTPAP, MTPN, MTR, MTRES1, MTREX, MTRF1, MTRF1L, MTRFR, MTRR, MTSS1, MTSS2, MTTP, MTURN, MTUS1, MTUS1-DT, MTUS2, MTX1, MTX1LP, MTX2, MTX3,
MUC1, MUC12, MUC12-AS1, MUC13, MUC15, MUC16, MUC17, MUC19, MUC20, MUC21, MUC22, MUC3A, MUC4, MUC5AC, MUC5B, MUC5B-AS1, MUC6, MUCL1, MUCL3, MUL1, MUPP, MUS81, MUSK, MUSTN1, MUTYH,
MVB12A, MVB12B, MVD, MVK, MVP, MX1, MX2, MXD1, MXD3, MXD4, MXI1, MXRA7, MXRA8, MYADM, MYADML, MYADML2, MYB, MYBBP1A, MYBL1, MYBL2, MYBPC1, MYBPC2, MYBPH, MYBPHL, MYC,
MYCBP, MYCBP2, MYCBP2-AS1, MYCBPAP, MYCL, MYCL-AS1, MYCN, MYCNOS, MYCNUT, MYCT1, MYD88, MYDGF, MYEF2, MYEOV, MYG1, MYG1-AS1, MYH1, MYH10, MYH11, MYH14, MYH15, MYH16, MYH2, MYH3, MYH7,
MYH7B, MYH9, MYH9-DT, MYL1, MYL11, MYL12-AS1, MYL12A, MYL12B, MYL2, MYL3, MYL4, MYL5, MYL6, MYL6B, MYL6B-AS1, MYL7, MYL9, MYLIP, MYLK, MYLK2, MYLK3, MYMK, MYMX, MYNN, MYO10,
MYO15A, MYO15B, MYO16, MYO18A, MYO18B, MYO19, MYO1A, MYO1B, MYO1B-AS1, MYO1C, MYO1D, MYO1E, MYO1F, MYO1G, MYO1H, MYO3A, MYO3B, MYO3B-AS1, MYO5A, MYO5B, MYO5C, MYO6, MYO7A, MYO7B, MYO9A,
MYO9A-AS1, MYO9B, MYOCD, MYOCD-AS1, MYOCOS, MYOF, MYOG, MYOM1, MYOM2, MYOM3, MYORG, MYOT, MYOZ1, MYOZ2, MYOZ3, MYPN, MYPOP, MYRF, MYRF-AS1, MYRFL, MYRIP, MYSM1, MYT1, MYT1L, MYZAP,
MZB1, MZF1, MZT1, MZT2A, MZT2B, N4BP1, N4BP2, N4BP2L1, N4BP2L2, N4BP3, NAA10, NAA11, NAA15, NAA16, NAA20, NAA25, NAA30, NAA35, NAA38, NAA40, NAA50, NAA50P2, NAA60, NAA80, NAAA,
NAALAD2, NAALADL2, NAALADL2-AS3, NAB1, NAB1P1, NAB2, NABP1, NABP2, NACA, NACA2, NACA3P, NACA4P, NACAD, NACAP2, NACAP5, NACAP6, NACAP8, NACC1, NACC2, NADK, NADK2, NADK2-AS1, NADSYN1, NAE1, NAF1,
NAGA, NAGK, NAGLU, NAGPA, NAGPA-AS1, NAGS, NAIF1, NAIP, NALCN, NALF1, NALT1, NAMPT, NAMPT-AS1, NAMPTP1, NAMPTP2, NANOGP3, NANOGP8, NANOS1, NANOS2, NANOS3, NANP, NANS, NAP1L1, NAP1L3, NAP1L4,
NAP1L5P1, NAP1L6P, NAPA, NAPB, NAPEPLD, NAPG, NAPRT, NAPSA, NAPSB, NARF, NARF-AS2, NARS1, NARS1P2, NARS2, NARS2-AS1, NASP, NAT1, NAT10, NAT14, NAT16, NAT2, NAT8, NAT9, NATD1, NAV1,
NAV2, NAV2-AS3, NAV2-AS4, NAV3, NAXD, NAXD-AS1, NAXE, NAXEP1, NAXEP2, NBAS, NBDY, NBEA, NBEAL1, NBEAL2, NBEAP4, NBN, NBPF1, NBPF11, NBPF12, NBPF14, NBPF15, NBPF17P, NBPF19, NBPF25P, NBPF26,
NBPF3, NBPF9, NBR1, NBR2, NCALD, NCAM1, NCAM1-AS2, NCAM2, NCAN, NCAPD2, NCAPD2P1, NCAPD3, NCAPG, NCAPG2, NCAPH, NCAPH2, NCBP1, NCBP2, NCBP2-AS1, NCBP2AS2, NCBP2L, NCBP3, NCCRP1, NCDN, NCEH1,
NCF2, NCF4, NCF4-AS1, NCK1, NCK1-DT, NCK2, NCKAP1, NCKAP1L, NCKAP5, NCKAP5-AS1, NCKAP5-AS2, NCKAP5L, NCKIPSD, NCLN, NCMAP, NCOA1, NCOA2, NCOA3, NCOA4, NCOA5, NCOA5LP, NCOA6, NCOA7, NCOA7-AS1, NCOR1,
NCOR2, NCR1, NCR2, NCR3, NCR3LG1, NCS1, NCSTN, NDC1, NDC80, NDE1, NDEL1, NDFIP1, NDFIP2, NDFIP2-AS1, NDN, NDNF, NDOR1, NDP, NDRG1, NDRG2, NDRG3, NDRG4, NDST1, NDST2, NDUFA1,
NDUFA10, NDUFA11, NDUFA12, NDUFA13, NDUFA2, NDUFA3, NDUFA3P2, NDUFA3P4, NDUFA5, NDUFA6, NDUFA6-DT, NDUFA7, NDUFA8, NDUFA8P1, NDUFA9, NDUFAB1, NDUFAB1P1, NDUFAF1, NDUFAF2, NDUFAF2P1, NDUFAF3, NDUFAF4, NDUFAF5, NDUFAF6, NDUFAF7,
NDUFAF8, NDUFB1, NDUFB10, NDUFB11, NDUFB11P1, NDUFB1P2, NDUFB2, NDUFB2-AS1, NDUFB2P1, NDUFB3, NDUFB4, NDUFB4P1, NDUFB4P12, NDUFB4P2, NDUFB4P3, NDUFB4P6, NDUFB5, NDUFB6, NDUFB7, NDUFB8, NDUFB8P1, NDUFB9, NDUFC1, NDUFC2, NDUFC2-KCTD14,
NDUFS1, NDUFS2, NDUFS3, NDUFS4, NDUFS5, NDUFS5P2, NDUFS6, NDUFS7, NDUFS8, NDUFV1, NDUFV1-DT, NDUFV2, NDUFV2-AS1, NDUFV2P1, NDUFV3, NEAT1, NEB, NEBL, NECAB1, NECAB2, NECAB3, NECAP1, NECAP1P2, NECAP2, NECTIN1,
NECTIN2, NECTIN2P1, NECTIN3, NECTIN4, NEDD1, NEDD4, NEDD4L, NEDD8, NEDD8-MDP1, NEDD9, NEFHP1, NEFL, NEFM, NEFMP1, NEGR1, NEIL1, NEIL2, NEIL3, NEK1, NEK10, NEK11, NEK2, NEK2-DT, NEK3, NEK4,
NEK4P1, NEK5, NEK6, NEK7, NEK8, NEK9, NELFA, NELFB, NELFCD, NELFE, NELL1, NELL2, NEMF, NEMP1, NEMP2, NEMP2-DT, NENF, NENFP3, NEO1, NEPRO-AS1, NES, NET1, NETO2, NEU1, NEU3,
NEU4, NEUID, NEURL1, NEURL1-AS1, NEURL1B, NEURL2, NEURL3, NEURL4, NEUROG1, NEUROG2-AS1, NEUROG3, NEXMIF, NEXN, NEXN-AS1, NF1, NF1P6, NF2, NFAM1, NFASC, NFAT5, NFATC1, NFATC2, NFATC2IP, NFATC2IP-AS1, NFATC3,
NFATC4, NFE2, NFE2L1, NFE2L1-DT, NFE2L2, NFE2L3, NFE4, NFIA, NFIA-AS1, NFIA-AS2, NFIB, NFIB-AS1, NFIC, NFIL3, NFIX, NFKB1, NFKB2, NFKBIA, NFKBIB, NFKBID, NFKBIE, NFKBIL1, NFKBIZ, NFRKB, NFS1,
NFU1, NFX1, NFXL1, NFYA, NFYB, NFYC, NGB, NGDN, NGEF, NGF, NGF-AS1, NGFR, NGFR-AS1, NGLY1, NGRN, NHEJ1, NHERF1, NHERF2, NHERF4, NHLH2, NHLRC1, NHLRC2, NHLRC3, NHLRC4, NHP2,
NHS, NHSL1, NHSL2, NHSL3, NIBAN1, NIBAN2, NIBAN3, NICN1, NICOL1, NID1, NID2, NIF3L1, NIFK, NIFK-AS1, NIFKP2, NIFKP4, NIFKP5, NIFKP9, NIM1K, NIN, NINJ1, NINJ2, NINJ2-AS1, NINL, NIP7,
NIPA1, NIPA2, NIPA2P1, NIPAL1, NIPAL2, NIPAL3, NIPAL4, NIPBL, NIPSNAP1, NIPSNAP2, NIPSNAP3A, NIPSNAP3B, NISCH, NIT1, NIT2, NKAIN1, NKAIN2, NKAIN3, NKAIN4, NKAP, NKAPD1, NKAPL, NKAPP1, NKD2, NKG7,
NKILA, NKIRAS1, NKIRAS2, NKPD1, NKRF, NKTR, NKX1-2, NKX2-1, NKX2-2, NKX2-3, NKX2-4, NKX2-5, NKX2-6, NKX3-1, NKX3-2, NKX6-1, NKX6-2, NKX6-3, NLE1, NLGN1, NLGN1-AS1, NLGN2, NLGN3, NLGN4X, NLGN4Y,
NLGN4Y-AS1, NLK, NLN, NLRC3, NLRC4, NLRC5, NLRP1, NLRP11, NLRP12, NLRP14, NLRP2, NLRP3, NLRP4, NLRP5, NLRP7, NLRP8, NLRX1, NMB, NMBR, NMD3, NME1, NME1-NME2, NME2, NME3, NME4,
NME5, NME6, NME7, NME9, NMI, NMNAT1, NMNAT2, NMNAT3, NMRAL1, NMRAL2P, NMRK1, NMRK2, NMT1, NMT2, NMTRQ-TTG12-1, NMU, NMUR1, NNAT, NNMT, NNT, NOA1, NOAZFP, NOB1, NOC2L, NOC2LP1,
NOC3L, NOC4L, NOCT, NOD1, NOD2, NODAL, NOG, NOL10, NOL11, NOL12, NOL3, NOL4, NOL4L, NOL4L-AS1, NOL6, NOL7, NOL8, NOL9, NOLC1, NOM1, NOMO1, NOMO2, NOMO3, NONO, NOP10,
NOP14, NOP16, NOP2, NOP35P1, NOP53, NOP53-AS1, NOP56, NOP58, NOP9, NOPCHAP1, NORAD, NOS1, NOS1AP, NOS2, NOS3, NOSIP, NOSTRIN, NOTCH1, NOTCH2, NOTCH2NLA, NOTCH2P1, NOTCH3, NOTCH4, NOTO, NOTUM,
NOVA1, NOVA1-DT, NOVA2, NOX1, NOX3, NOX4, NOX5, NOXA1, NOXO1, NPAP1, NPAP1P4, NPAS1, NPAS2, NPAS3, NPAS4, NPAT, NPB, NPC1, NPC1L1, NPC2, NPDC1, NPEPPS, NPEPPSP1, NPFF, NPFFR1,
NPHP1, NPHP3, NPHP3-ACAD11, NPHP3-AS1, NPHP4, NPHS1, NPIPB2, NPIPB8, NPL, NPLOC4, NPM1, NPM1P36, NPM1P40, NPM1P48, NPM2, NPM3, NPNT, NPPA-AS1, NPPB, NPPC, NPR1, NPR2, NPR3, NPRL2, NPRL3,
NPSR1-AS1, NPTN, NPTX1, NPTX2, NPTXR, NPVF, NPW, NPY, NPY1R, NPY5R, NPY6R, NQO1, NQO1-AS1, NQO1-DT, NQO2, NQO2-AS1, NR0B1, NR0B2, NR1D1, NR1D2, NR1H2, NR1H3, NR1H4, NR1I2, NR1I3,
NR2C1, NR2C2, NR2C2AP, NR2E1, NR2E3, NR2F1, NR2F1-AS1, NR2F2, NR2F2-AS1, NR2F6, NR3C1, NR3C2, NR4A1, NR4A1AS, NR4A2, NR4A3, NR5A1, NR5A2, NR6A1, NRAD1, NRAL, NRAP, NRARP, NRAS, NRAV,
NRBF2, NRBP1, NRBP2, NRCAM, NRDC, NRDE2, NREP, NREP-AS1, NRF1, NRG1, NRG2, NRG3, NRG4, NRGN, NRIP1, NRIP2, NRIP3, NRIP3-DT, NRL, NRM, NRN1, NRN1L, NRP1, NRP2, NRROS,
NRSN1, NRSN2, NRSN2-AS1, NRTN, NRXN1, NRXN1-DT, NRXN2, NRXN3, NRXN3-AS2, NSA2, NSD1, NSD2, NSD3, NSDHL, NSF, NSFL1C, NSG1, NSG2, NSL1, NSMAF, NSMCE1, NSMCE1-DT, NSMCE2, NSMCE3, NSMCE4A,
NSMF, NSRP1, NSUN2, NSUN3, NSUN4, NSUN5, NSUN6, NSUN7, NT5C, NT5C1A, NT5C1B, NT5C2, NT5C3A, NT5C3AP1, NT5C3B, NT5DC1, NT5DC2, NT5DC3, NT5DC4, NT5E, NT5M, NTAN1, NTAN1P3, NTAQ1, NTF3,
NTHL1, NTM, NTM-AS3, NTMT1, NTMT2, NTN1, NTN3, NTN4, NTNG1, NTNG2, NTPCR, NTRAS, NTRK1, NTRK2, NTRK3, NTSR1, NTSR2, NUAK1, NUAK2, NUB1, NUBP1, NUBP2, NUBPL, NUCB1, NUCB1-AS1,
NUCB2, NUCKS1, NUCKS1P1, NUCLEOLIN, NUDC, NUDCD1, NUDCD2, NUDCD3, NUDT1, NUDT10, NUDT11, NUDT12, NUDT13, NUDT14, NUDT15, NUDT16, NUDT16-DT, NUDT16L1, NUDT16L2P, NUDT17, NUDT18, NUDT19, NUDT19P4, NUDT19P5, NUDT2,
NUDT21, NUDT22, NUDT3, NUDT4, NUDT5, NUDT6, NUDT7, NUDT8, NUDT9, NUF2, NUFIP1, NUFIP2, NUGGC, NUMA1, NUMA1-AS1, NUMBL, NUP107, NUP133, NUP153, NUP155, NUP160, NUP188, NUP205, NUP210, NUP210L,
NUP210P1, NUP214, NUP35, NUP37, NUP42, NUP43, NUP50, NUP50-DT, NUP50P4, NUP54, NUP58, NUP62, NUP62CL, NUP85, NUP88, NUP93, NUP93-DT, NUP98, NUPR1, NUS1, NUSAP1, NUTF2, NUTF2P5, NUTM1, NUTM2A-AS1,
NUTM2B-AS1, NVL, NWD1, NXF1, NXF3, NXF4, NXF5, NXN, NXNL2, NXPE1, NXPE2, NXPE3, NXPH1, NXPH2, NXPH3, NXPH4, NXT1, NXT2, NYAP1, NYAP2, NYNRIN, NYX, OAF, OARD1, OAS1,
OAS2, OAS3, OASL, OASL2P, OAT, OAZ1, OAZ2, OAZ3, OBI1, OBI1-AS1, OBP2B, OBSCN, OBSCN-AS1, OBSL1, OCA2, OCEL1, OCIAD1, OCIAD2, OCLN, OCM, OCM2, OCRL, OCSTAMP, ODAD1, ODAD2,
ODAD3, ODAD4, ODAM, ODAPH, ODC1, ODF1, ODF2, ODF2L, ODF4, ODR4, OFD1, OFD1P17, OGA, OGDH, OGDHL, OGFOD1, OGFOD2, OGFOD3, OGFR, OGFR-AS1, OGFRL1, OGG1, OGN, OGT, OIP5,
OIP5-AS1, OIT3, OLA1, OLA1P2, OLAH, OLFM1, OLFM2, OLFM3, OLFM4, OLFML1, OLFML2A, OLFML2B, OLFML3, OLIG1, OLIG3, OLMALINC, OLR1, OMA1, OMD, OMP, ONECUT1, ONECUT2, OOEP, OOEP-AS1, OOSP1P1,
OPA1, OPA1-AS1, OPA3, OPALIN, OPCML, OPCML-IT1, OPHN1, OPLAH, OPN1LW, OPN3, OPN5, OPRK1, OPRL1, OPRM1, OPTN, OR10A3, OR10A6, OR10AA1P, OR10AB1P, OR10AD1, OR10AE3P, OR10AF1P, OR10J4, OR10J6P, OR10J7P,
OR10P1, OR10S1, OR10X1, OR10Y1P, OR10Z1, OR11K2P, OR12D2, OR13A1, OR13C2, OR13C3, OR13C6P, OR13C8, OR13C9, OR13E1P, OR13J1, OR13Z3P, OR14A2, OR1AB1P, OR1E1, OR1E2, OR1F2P, OR1L6, OR1Q1, OR1R1, OR1X1P,
OR1X5P, OR2A14, OR2AM1P, OR2AP1, OR2AQ1P, OR2AT1P, OR2B2, OR2B3, OR2B8, OR2G3, OR2H1, OR2H4P, OR2J1, OR2L5, OR2L8, OR2M1P, OR2N1P, OR2Q1P, OR2R1P, OR2S2, OR2T11, OR2T33, OR2U1P, OR2U2P, OR2V1,
OR2V2, OR2W1-AS1, OR2Z1, OR3A4P, OR3D1P, OR4A49P, OR4B1, OR4C13, OR4C45, OR4D10, OR4D11, OR4D6, OR4D7P, OR4E1, OR4F13P, OR4F14P, OR4K17, OR4N2, OR4S1, OR51A6P, OR51A7, OR51B5, OR51C4P, OR51E1, OR51E2,
OR51F2, OR51F4P, OR51G2, OR51I2, OR51M1, OR51P1P, OR51S1, OR51T1, OR52B2, OR52B3P, OR52E4, OR52H2P, OR52I1, OR52J1P, OR52J2P, OR52K1, OR52K2, OR52M1, OR52M2P, OR52P2P, OR52R1, OR52Z1, OR56A3, OR56A5, OR56B1,
OR56B3P, OR5AQ1P, OR5B12, OR5B19P, OR5BB1P, OR5BH1P, OR5BJ1P, OR5BN2P, OR5BS1, OR5F1, OR5K1, OR5M1, OR5M10, OR5M3, OR5M5P, OR5M9, OR5P3, OR5T3, OR5W2, OR6C3, OR6C68, OR6C72P, OR6C74, OR6E1P, OR6J1,
OR6K3, OR6M2P, OR6N1, OR6N2, OR6T1, OR6U2P, OR7A11P, OR7A17, OR7A19P, OR7A1P, OR7A5, OR7D4, OR7E116P, OR7E117P, OR7E128P, OR7E14P, OR7E155P, OR7E162P, OR7E19P, OR7H1P, OR7M1P, OR8B10P, OR8B12, OR8B6P, OR8D1,
OR8G2P, OR8H2, OR8K3, OR8T1P, OR8X1P, OR9A4, OR9G1, OR9G2P, OR9G3P, OR9Q1, ORAI1, ORAI2, ORAI3, ORC1, ORC2, ORC3, ORC4, ORC5, ORC6, ORMDL1, ORMDL2, ORMDL3, OS9, OSBP, OSBP2,
OSBPL10, OSBPL10-AS1, OSBPL11, OSBPL1A, OSBPL3, OSBPL5, OSBPL6, OSBPL7, OSBPL8, OSBPL9, OSBPL9P1, OSCAR, OSCP1, OSER1, OSER1-DT, OSGEP, OSGEPL1, OSGEPL1-AS1, OSGIN1, OSGIN2, OSM, OSMR, OSR2, OST4, OSTC,
OSTCP2, OSTF1, OSTM1, OSTN-AS1, OTOA, OTOF, OTOG, OTOGL, OTOP1, OTOP1P1, OTOP2, OTOP3, OTOR, OTOS, OTP, OTUB1, OTUB2, OTUD1, OTUD3, OTUD4, OTUD5, OTUD6A, OTUD6B, OTUD6B-AS1, OTUD7A,
OTUD7B, OTULIN, OTULIN-DT, OTULINL, OTX1, OTX2, OVCA2, OVGP1, OVOL1, OVOL1-AS1, OVOL2, OVOL3, OVOS2P, OXA1L, OXA1L-DT, OXCT1, OXER1, OXGR1, OXLD1, OXNAD1, OXR1, OXSM, OXSR1, OXTR, P2RX1,
P2RX2, P2RX4, P2RX5, P2RX5-TAX1BP3, P2RX6, P2RX7, P2RY1, P2RY10, P2RY11, P2RY12, P2RY13, P2RY14, P2RY2, P2RY4, P2RY6, P2RY8, P3H1, P3H2, P3H2-AS1, P3H3, P3H4, P3R3URF, P3R3URF-PIK3R3, P4HA1, P4HA2,
P4HA2-AS1, P4HA3, P4HA3-AS1, P4HB, P4HTM, PA2G4, PAAF1, PABIR1, PABIR2, PABIR3, PABPC1, PABPC1L, PABPC4, PABPC4-AS1, PABPC4L, PABPC5, PABPC5-AS1, PABPN1, PACC1, PACRG, PACRG-AS1, PACRG-AS3, PACRGL, PACS1, PACS2,
PACSIN1, PACSIN2, PACSIN3, PADI1, PADI2, PADI4, PAEP, PAEPP1, PAF1, PAFAH1B1, PAFAH1B2, PAFAH1B2P2, PAFAH1B3, PAFAH2, PAG1, PAGE1, PAGE2, PAGE2B, PAGE3, PAGR1, PAH, PAICS, PAIP1, PAIP2, PAIP2B,
PAK1, PAK1IP1, PAK2, PAK4, PALB2, PALD1, PALLD, PALM, PALM2, PALM2AKAP2, PALM3, PALMD, PALS1, PALS2, PAM, PAM16, PAMR1, PAN2, PAN3, PANK1, PANK1-AS1, PANK2, PANK3, PANK4, PANO1,
PANX1, PANX2, PAOX, PAPLN, PAPOLA, PAPOLG, PAPPA, PAPPA2, PAPSS1, PAPSS2, PAQR3, PAQR4, PAQR5, PAQR5-DT, PAQR6, PAQR7, PAQR8, PAQR9, PAQR9-AS1, PARAIL, PARD3, PARD3B, PARD6A, PARD6B, PARD6G,
PARD6G-AS1, PARG, PARGP1, PARK7, PARL, PARLP1, PARLP2, PARM1, PARM1-AS1, PARN, PARP1, PARP10, PARP11, PARP12, PARP14, PARP15, PARP16, PARP1P1, PARP2, PARP3, PARP4, PARP6, PARP8, PARP9, PARPBP,
PARS2, PART1, PARVA, PARVB, PARVG, PASD1, PASK, PATE4, PATJ, PATL1, PATL1-DT, PATL2, PATZ1, PAWR, PAWRP1, PAX2, PAX3, PAX4, PAX5, PAX6, PAX8, PAX8-AS1, PAX9, PAXBP1, PAXBP1-AS1,
PAXIP1, PAXIP1-DT, PBDC1, PBK, PBLD, PBOV1, PBRM1, PBX1, PBX1-AS1, PBX2, PBX3, PBX4, PBXIP1, PC, PCARE, PCAT19, PCAT7, PCBD1, PCBD2, PCBP1, PCBP1-AS1, PCBP2, PCBP3, PCBP4, PCCA,
PCCB, PCDH1, PCDH10, PCDH10-DT, PCDH12, PCDH15, PCDH17, PCDH18, PCDH19, PCDH7, PCDH8, PCDH9, PCDH9-AS1, PCDHA10, PCDHA11, PCDHA3, PCDHA4, PCDHA7, PCDHAC1, PCDHB1-AS1, PCDHB10, PCDHB11, PCDHB14, PCDHB15, PCDHB16,
PCDHB2, PCDHB3, PCDHB4, PCDHB7, PCDHB9, PCDHGA1, PCDHGA10, PCDHGA11, PCDHGA12, PCDHGA2, PCDHGA3, PCDHGA4, PCDHGA5, PCDHGA7, PCDHGA8, PCDHGB1, PCDHGB2, PCDHGB4, PCDHGB5, PCDHGB6, PCDHGB7, PCDHGB8P, PCDHGB9P, PCDHGC3, PCED1A,
PCED1B, PCED1B-AS1, PCED1CP, PCF11, PCGEM1, PCGF1, PCGF2, PCGF3, PCGF3-AS1, PCGF5, PCGF6, PCID2, PCIF1, PCK1, PCK2, PCLAF, PCLO, PCM1, PCMT1, PCMTD1, PCMTD2, PCNA, PCNP, PCNPP2, PCNT,
PCNX1, PCNX2, PCNX3, PCNX4, PCNX4-DT, PCOLCE, PCOLCE-AS1, PCOLCE2, PCOTH, PCP2, PCP4, PCP4L1, PCSK1, PCSK2, PCSK4, PCSK5, PCSK6, PCSK6-AS1, PCSK7, PCSK9, PCTP, PCYOX1, PCYOX1L, PCYT1A, PCYT1B,
PCYT2, PDAP1, PDC, PDC-AS1, PDCD1, PDCD10, PDCD11, PDCD1LG2, PDCD2, PDCD2L, PDCD2P1, PDCD4, PDCD5, PDCD6, PDCD6IP, PDCD6IPP1, PDCD6IPP2, PDCD7, PDCL, PDCL2, PDCL2P1, PDCL3, PDCL3P7, PDE11A, PDE11A-AS1,
PDE1A, PDE1B, PDE1C, PDE2A, PDE2A-AS1, PDE3A, PDE3B, PDE4A, PDE4B, PDE4B-AS1, PDE4C, PDE4D, PDE4D-AS1, PDE4DIP, PDE4DIPP6, PDE5A, PDE6B, PDE6D, PDE6G, PDE6H, PDE7A, PDE7B, PDE7B-AS1, PDE8A, PDE8B,
PDE9A, PDF, PDGFA, PDGFA-DT, PDGFB, PDGFC, PDGFD, PDGFRA, PDGFRB, PDHA1, PDHA1P1, PDHA2, PDHB, PDHX, PDIA2, PDIA3, PDIA4, PDIA5, PDIA6, PDIK1L, PDILT, PDK1, PDK1P2, PDK2, PDK3,
PDK4, PDLIM1, PDLIM1P3, PDLIM1P4, PDLIM2, PDLIM3, PDLIM4, PDLIM5, PDLIM7, PDP1, PDP2, PDPK1, PDPR, PDPR2P, PDRG1, PDS5A, PDS5B, PDSS1, PDSS2, PDX1, PDXDC1, PDXDC2P, PDXDC2P-NPIPB14P, PDXK, PDXP,
PDXP-DT, PDYN-AS1, PDZD11, PDZD2, PDZD4, PDZD7, PDZD8, PDZD9, PDZK1, PDZK1IP1, PDZPH1P, PDZRN3, PDZRN4, PEA15, PEAK1, PEAK3, PEAR1, PEBP1, PEBP4, PEBP4-AS1, PECAM1, PECR, PEDS1, PEDS1-UBE2V1, PEF1,
PEG10, PEG13, PELATON, PELI1, PELI2, PELI3, PELO, PELO-AS1, PELP1, PELP1-DT, PEMT, PENK, PEPD, PER1, PER2, PER3, PERM1, PERP, PES1, PET100, PET117, PEX1, PEX10, PEX11A, PEX11B,
PEX11G, PEX12, PEX13, PEX14, PEX16, PEX19, PEX2, PEX26, PEX3, PEX39, PEX5, PEX5L, PEX5L-AS2, PEX6, PEX7, PFAS, PFDN1, PFDN2, PFDN4, PFDN4P1, PFDN5, PFDN6, PFKFB1, PFKFB2, PFKFB3,
PFKFB3-AS1, PFKFB4, PFKL, PFKM, PFKP, PFKP-DT, PFN1, PFN1P2, PFN2, PFN3, PFN4, PFPLP, PGA5, PGAM1, PGAM1P1, PGAM1P11, PGAM1P13, PGAM1P3, PGAM1P5, PGAM2, PGAM4, PGAM4P2, PGAM5, PGAP1, PGAP2,
PGAP3, PGAP4, PGAP6, PGBD1, PGBD2, PGBD4, PGBD4P4, PGBD5, PGC, PGCKA1, PGD, PGF, PGGHG, PGGT1B, PGK1, PGK2, PGLS, PGLS-DT, PGLYRP2, PGLYRP4, PGM1, PGM2, PGM2L1, PGM3, PGM5,
PGM5P2, PGM5P3-AS1, PGP, PGPEP1, PGPEP1L, PGR, PGRMC1, PGRMC2, PGS1, PHACTR1, PHACTR2, PHACTR2-AS1, PHACTR2P1, PHACTR3, PHACTR3-AS1, PHACTR4, PHAF1, PHAX, PHB1, PHB1P17, PHB1P4, PHB2, PHC1, PHC2, PHC3,
PHETA1, PHETA2, PHEX-AS1, PHF1, PHF10, PHF11, PHF12, PHF13, PHF14, PHF19, PHF2, PHF20, PHF20L1, PHF21A, PHF21B, PHF23, PHF24, PHF3, PHF5A, PHF6, PHF7, PHF8, PHGDH, PHGR1, PHIP,
PHKA1, PHKA2, PHKB, PHKBP1, PHKG1, PHKG1P3, PHKG2, PHLDA1, PHLDA1-AS1, PHLDA2, PHLDA3, PHLDB1, PHLDB2, PHLDB3, PHLPP1, PHLPP2, PHOSPHO1, PHOSPHO2, PHOX2A, PHOX2B, PHOX2B-AS1, PHPT1, PHRF1, PHTF1, PHTF2,
PHYH, PHYHD1, PHYHIP, PHYHIPL, PHYKPL, PI15, PI16, PI3, PI4K2A, PI4K2B, PI4KA, PI4KB, PIAS1, PIAS2, PIAS3, PIAS4, PIBF1, PICALM, PICART1, PICK1, PICSAR, PID1, PIDD1, PIERCE1, PIERCE2,
PIEZO1, PIEZO1-AS1, PIEZO1P1, PIEZO2, PIF1, PIGA, PIGB, PIGBOS1, PIGC, PIGF, PIGG, PIGH, PIGK, PIGL, PIGM, PIGN, PIGO, PIGO-AS1, PIGP, PIGPP4, PIGQ, PIGR, PIGS, PIGT, PIGU,
PIGUP1, PIGV, PIGW, PIGX, PIGZ, PIH1D1, PIH1D2, PIK3AP1, PIK3C2A, PIK3C2B, PIK3C2G, PIK3C3, PIK3CA, PIK3CA-DT, PIK3CB, PIK3CD, PIK3CD-AS1, PIK3CD-AS2, PIK3CG, PIK3IP1, PIK3R1, PIK3R2, PIK3R3, PIK3R4, PIK3R5,
PIK3R5-DT, PIK3R6, PIKFYVE, PILRA, PILRB, PIM1, PIM2, PIM3, PIMREG, PIN1, PIN1-DT, PIN4, PINK1, PINK1-AS, PINLYP, PINX1, PIP4K2A, PIP4K2B, PIP4K2C, PIP4P1, PIP4P2, PIP5K1A, PIP5K1B, PIP5K1C, PIP5KL1,
PIPOX, PIPSL, PIR, PIRAT1, PISD, PITHD1, PITPNA, PITPNA-AS1, PITPNB, PITPNC1, PITPNM1, PITPNM2, PITPNM2-AS1, PITPNM3, PITRM1, PITRM1-AS1, PITX1, PITX1-AS1, PITX2, PITX3, PIWIL1, PIWIL2, PIWIL4, PIWIL4-AS1, PJA1,
PJA2, PJVK, PKD1, PKD1-AS1, PKD1L1, PKD1L1-AS1, PKD1L2, PKD1P6, PKD2, PKD2L2, PKDCC, PKHD1, PKHD1-AS1, PKHD1L1, PKIA, PKIB, PKIG, PKLR, PKM, PKMP3, PKMYT1, PKN1, PKN2, PKN2-AS1, PKN3,
PKNOX1, PKNOX2, PKNOX2-AS1, PKNOX2-DT, PKP1, PKP2, PKP3, PKP4, PKP4-AS1, PLA1A, PLA2G12A, PLA2G15, PLA2G1B, PLA2G2A, PLA2G2C, PLA2G3, PLA2G4A, PLA2G4B, PLA2G4C, PLA2G4D, PLA2G4E, PLA2G4E-AS1, PLA2G6, PLA2G7, PLA2R1,
PLAA, PLAAT1, PLAAT2, PLAAT3, PLAAT4, PLAAT5, PLAC1, PLAC8, PLAC9, PLAG1, PLAGL1, PLAGL2, PLAT, PLAU, PLAUR, PLB1, PLBD1, PLBD1-AS1, PLBD1-AS2, PLBD2, PLCB2, PLCB3, PLCB4, PLCD1, PLCD3,
PLCD4, PLCE1, PLCE1-AS1, PLCE1-AS2, PLCG1, PLCG1-AS1, PLCH1, PLCH1-AS1, PLCH2, PLCL1, PLCL2, PLCXD1, PLCXD2, PLCXD3, PLCZ1, PLD1, PLD2, PLD3, PLD4, PLD5, PLD6, PLEC, PLEK, PLEK2, PLEKHA1,
PLEKHA2, PLEKHA3, PLEKHA4, PLEKHA5, PLEKHA6, PLEKHA7, PLEKHA8, PLEKHA8P1, PLEKHB1, PLEKHB2, PLEKHD1, PLEKHF1, PLEKHF2, PLEKHG1, PLEKHG2, PLEKHG3, PLEKHG4, PLEKHG4B, PLEKHG5, PLEKHG6, PLEKHG7, PLEKHH1, PLEKHH2, PLEKHH3, PLEKHJ1,
PLEKHM1, PLEKHM1P1, PLEKHM2, PLEKHM3, PLEKHN1, PLEKHO1, PLEKHO2, PLEKHS1, PLET1, PLG, PLGLB2, PLGRKT, PLIN1, PLIN2, PLIN3, PLIN4, PLIN5, PLK1, PLK2, PLK3, PLK4, PLK5, PLLP, PLOD1, PLOD2,
PLOD3, PLP2, PLPBP, PLPP1, PLPP2, PLPP3, PLPP4, PLPP5, PLPP6, PLPP7, PLPPR1, PLPPR2, PLPPR3, PLPPR4, PLPPR5, PLPPR5-AS1, PLRG1, PLS1, PLS1P1, PLS3, PLS3-AS1, PLSCR1, PLSCR2, PLSCR3, PLSCR4,
PLTP, PLVAP, PLXDC1, PLXNA1, PLXNA2, PLXNA3, PLXNA4, PLXNB1, PLXNB2, PLXNB3, PLXNC1, PLXND1, PM20D1, PM20D2, PMAIP1, PMCH, PMEL, PMEPA1, PMF1, PMF1-BGLAP, PMFBP1, PML, PMM1, PMP22, PMPCA,
PMPCB, PMS1, PMS2, PMS2CL, PMS2P1, PMS2P3, PMS2P4, PMS2P7, PMVK, PNCK, PNISR, PNKD, PNKP, PNLDC1, PNLIPRP1, PNLIPRP2, PNMA1, PNMA2, PNMA5, PNMA8C, PNMT, PNN, PNO1, PNOC, PNP,
PNPLA1, PNPLA2, PNPLA3, PNPLA4, PNPLA6, PNPLA7, PNPLA8, PNPO, PNPT1, PNRC1, PNRC1-DT, PNRC2, POC1A, POC1B-GALNT4, POC5, PODN, PODNL1, PODXL, PODXL2, POF1B, POFUT1, POFUT2, POFUT3, POFUT4, POGK,
POGLUT1, POGLUT2, POGLUT3, POGZ, POLA1, POLA2, POLB, POLD1, POLD2, POLD3, POLD4, POLDIP2, POLDIP3, POLE, POLE2, POLE3, POLE4, POLE4P1, POLG, POLG-DT, POLG2, POLH, POLI, POLK, POLL,
POLM, POLN, POLQ, POLR1A, POLR1B, POLR1C, POLR1E, POLR1F, POLR1G, POLR1H, POLR1HASP, POLR2B, POLR2C, POLR2D, POLR2DP2, POLR2E, POLR2F, POLR2F-AS1, POLR2G, POLR2H, POLR2I, POLR2J, POLR2J2, POLR2J2-UPK3BL1, POLR2J3-UPK3BL2,
POLR2J4, POLR2K, POLR2L, POLR2LP1, POLR2M, POLR3A, POLR3B, POLR3C, POLR3D, POLR3E, POLR3F, POLR3G, POLR3GL, POLR3H, POLR3K, POLRMT, POLRMTP1, POLRMTP2, POM121, POM121C, POM121L12, POM121L13P, POM121L2, POM121L9P, POMGNT1,
POMGNT2, POMK, POMP, POMT1, POMT2, POMZP3, PON1, PON2, PON3, POP1, POP4, POP5, POP7, POPDC1, POPDC1-AS1, POPDC2, POPDC3, POR, PORCN, PORCN-DT, POT1, POTEA, POTEH, POU2AF1, POU2AF3,
POU2F1, POU2F2, POU2F3, POU2F3-AS1, POU3F1, POU3F2, POU4F1, POU4F3, POU5F1, POU5F1P4, POU5F1P6, POU5F2, POU6F1, POU6F2, POU6F2-AS1, PP2D1, PPA1, PPA2, PPAN, PPAN-P2RY11, PPARA, PPARD, PPARG, PPARGC1A, PPARGC1B,
PPAT, PPBP, PPBPP1, PPCDC, PPCS, PPDPF, PPDPFL, PPEF1, PPEF1-AS1, PPEF2, PPFIA1, PPFIA1P1, PPFIA2, PPFIA2-AS1, PPFIA2-AS2, PPFIA3, PPFIA4, PPFIBP1, PPFIBP2, PPHLN1, PPIA, PPIAP10, PPIAP26, PPIAP30, PPIAP39,
PPIAP41, PPIAP46, PPIAP49, PPIAP50, PPIAP51, PPIAP52, PPIAP63, PPIAP65, PPIAP68, PPIAP76, PPIAP84, PPIAP86, PPIAP91, PPIAP93, PPIB, PPIC, PPID, PPIE, PPIEL, PPIF, PPIG, PPIH, PPIL1, PPIL2, PPIL3,
PPIL4, PPIL6, PPIP5K2, PPL, PPM1A, PPM1B, PPM1D, PPM1E, PPM1F, PPM1G, PPM1H, PPM1J, PPM1K, PPM1K-DT, PPM1L, PPM1M, PPM1N, PPME1, PPOX, PPP1CA, PPP1CB, PPP1CC, PPP1R10, PPP1R11, PPP1R12A,
PPP1R12A-AS1, PPP1R12B, PPP1R12C, PPP1R13B, PPP1R13B-DT, PPP1R13L, PPP1R14A, PPP1R14B, PPP1R14B-AS1, PPP1R14C, PPP1R15A, PPP1R15B, PPP1R16A, PPP1R16B, PPP1R17, PPP1R18, PPP1R1A, PPP1R1B, PPP1R1C, PPP1R2, PPP1R21, PPP1R26, PPP1R26-AS1, PPP1R27, PPP1R2B,
PPP1R2C, PPP1R35, PPP1R35-AS1, PPP1R36, PPP1R37, PPP1R3A, PPP1R3B, PPP1R3B-AS1, PPP1R3C, PPP1R3D, PPP1R3E, PPP1R3F, PPP1R42, PPP1R7, PPP1R8, PPP1R8P1, PPP1R9A, PPP1R9A-AS1, PPP1R9B, PPP2CA, PPP2CB, PPP2R1A, PPP2R1B, PPP2R2A, PPP2R2B,
PPP2R2B-IT1, PPP2R2C, PPP2R2D, PPP2R3A, PPP2R3B, PPP2R3C, PPP2R5A, PPP2R5B, PPP2R5C, PPP2R5CP, PPP2R5D, PPP2R5E, PPP3CA, PPP3CA-DT, PPP3CB, PPP3CB-AS1, PPP3CC, PPP3R1, PPP4C, PPP4R1, PPP4R2, PPP4R3A, PPP4R3B, PPP4R3B-DT, PPP4R4,
PPP5C, PPP5D1P, PPP6C, PPP6R1, PPP6R2, PPP6R3, PPRC1, PPT1, PPT2, PPT2-EGFL8, PPTC7, PPWD1, PQBP1, PRADC1, PRADX, PRAF2, PRAG1, PRAM1, PRAME, PRAME-AS, PRAMEF20, PRAMENP, PRANCR, PRAP1, PRB2,
PRB3, PRC1, PRC1-AS1, PRCC, PRCD, PRCP, PRDM1, PRDM10, PRDM10-DT, PRDM11, PRDM12, PRDM15, PRDM16, PRDM16-DT, PRDM2, PRDM4, PRDM4-AS1, PRDM5, PRDM6, PRDM6-AS1, PRDM7, PRDM8, PRDM8-AS1, PRDM9, PRDX1,
PRDX2, PRDX3, PRDX3P3, PRDX4, PRDX5, PRDX5P1, PRDX6, PREB, PRECSIT, PRELID1, PRELID1P1, PRELID1P7, PRELID2, PRELID3A, PRELID3B, PRELID3BP4, PRELID3BP5, PRELP, PREP, PREP-AS1, PREPL, PREX1, PREX2, PRF1, PRG4,
PRH1, PRH1-PRR4, PRH2, PRICKLE1, PRICKLE2, PRICKLE2-AS1, PRICKLE2-AS3, PRICKLE2-DT, PRICKLE3, PRICKLE4, PRIM1, PRIM2, PRIMA1, PRIMPOL, PRKAA1, PRKAA2, PRKAB1, PRKAB1-AS1, PRKAB2, PRKACA, PRKACB, PRKAG1, PRKAG2, PRKAG2-AS2, PRKAG3,
PRKAR1A, PRKAR1B, PRKAR1B-AS1, PRKAR1B-AS2, PRKAR2A, PRKAR2A-AS1, PRKAR2B, PRKCA, PRKCB, PRKCD, PRKCE, PRKCG, PRKCH, PRKCH-AS1, PRKCH-AS2, PRKCI, PRKCQ, PRKCQ-AS1, PRKCSH, PRKCZ, PRKCZ-AS1, PRKCZ-DT, PRKD1, PRKD2, PRKD3,
PRKD3-DT, PRKDC, PRKG1, PRKG1-AS1, PRKG2, PRKG2-AS1, PRKN, PRKRA, PRKRIP1, PRKX, PRKY, PRLH, PRLHR, PRLR, PRM1, PRM2, PRM3, PRMT1, PRMT2, PRMT2IP, PRMT3, PRMT5, PRMT5-DT, PRMT6, PRMT7,
PRMT8, PRMT9, PRNCR1, PRND, PRNP, PRNT, PRO1804, PROB1, PROC, PROCA1, PROCR, PRODH2, PRODHLP, PROK1, PROK2, PROKR2, PROM1, PROM2, PROP1, PRORP, PRORSD1P, PROS1, PROSER1, PROSER2, PROSER2-AS1,
PROSER3, PROX1, PROX1-AS1, PROZ, PRP4K, PRPF18, PRPF19, PRPF3, PRPF31, PRPF38A, PRPF38AP2, PRPF38B, PRPF39, PRPF39-DT, PRPF4, PRPF40A, PRPF40B, PRPF6, PRPF8, PRPH, PRPH2, PRPS1, PRPS1L1, PRPS2, PRPSAP1,
PRPSAP2, PRR11, PRR11P1, PRR12, PRR13, PRR14, PRR14L, PRR15, PRR15L, PRR16, PRR18, PRR19, PRR20G, PRR22, PRR23A, PRR23B, PRR25, PRR27, PRR29, PRR29-AS1, PRR3, PRR30, PRR35, PRR4, PRR5,
PRR5-ARHGAP8, PRR5L, PRR7, PRR9, PRRC1, PRRC2A, PRRC2B, PRRC2C, PRRG1, PRRG2, PRRG4, PRRT1, PRRT1B, PRRT2, PRRT3, PRRT3-AS1, PRRT4, PRRX1, PRRX2, PRRX2-AS1, PRSS12, PRSS16, PRSS2, PRSS21, PRSS22,
PRSS23, PRSS27, PRSS29P, PRSS3, PRSS30P, PRSS35, PRSS36, PRSS38, PRSS3P1, PRSS3P4, PRSS42P, PRSS46P, PRSS47P, PRSS48, PRSS51, PRSS53, PRSS55, PRSS56, PRSS59P, PRSS8, PRTFDC1, PRTG, PRTN3, PRUNE1, PRUNE2,
PRX, PRXL2A, PRXL2B, PRXL2C, PSAP, PSAPL1, PSAT1, PSAT1P3, PSCA, PSD, PSD2-AS1, PSD3, PSD3-AS1, PSD4, PSEN1, PSEN2, PSENEN, PSG1, PSG10P, PSG11, PSG2, PSG3, PSG4, PSG5, PSG6,
PSG7, PSG8, PSG8-AS1, PSG9, PSIP1, PSKH1, PSKH2, PSMA1, PSMA2, PSMA2P3, PSMA3, PSMA3-AS1, PSMA4, PSMA5, PSMA6, PSMA6P3, PSMA7, PSMA8, PSMB1, PSMB10, PSMB2, PSMB3, PSMB3P1, PSMB3P2, PSMB4,
PSMB5, PSMB6, PSMB7, PSMB8, PSMB8-AS1, PSMB9, PSMC1, PSMC1P4, PSMC1P5, PSMC1P6, PSMC2, PSMC3, PSMC3IP, PSMC3P1, PSMC4, PSMC5, PSMC6, PSMD1, PSMD10, PSMD11, PSMD12, PSMD12P1, PSMD13, PSMD14, PSMD14-DT,
PSMD2, PSMD3, PSMD4, PSMD5, PSMD6, PSMD6-AS1, PSMD7, PSMD7-DT, PSMD8, PSMD8P1, PSMD9, PSME1, PSME2, PSME2P3, PSME2P5, PSME3, PSME3IP1, PSME4, PSMF1, PSMG1, PSMG2, PSMG3, PSMG3-AS1, PSMG4, PSORS1C1,
PSORS1C2, PSPC1, PSPH, PSPHP1, PSPN, PSRC1, PSTK, PSTPIP1, PSTPIP2, PTAFR, PTAR1, PTBP1, PTBP2, PTBP3, PTCD1, PTCD2, PTCD2P1, PTCD3, PTCH1, PTCH2, PTCHD3, PTCHD4, PTCRA, PTCSC2, PTDSS1,
PTDSS2, PTEN, PTENP1, PTENP1-AS, PTER, PTF1A, PTGDR, PTGDS, PTGER1, PTGER2, PTGER4, PTGER4P2-CDK2AP2P2, PTGES, PTGES2, PTGES2-DT, PTGES3, PTGES3L, PTGES3L-AARSD1, PTGES3P4, PTGFR, PTGFRN, PTGIR, PTGIS, PTGR1, PTGR2,
PTGR3, PTGS1, PTGS2, PTH1R, PTH2, PTH2R, PTHLH, PTK2, PTK2B, PTK6, PTK7, PTMA, PTMAP5, PTMS, PTOV1, PTOV1-AS1, PTP4A1, PTP4A2, PTP4A3, PTPA, PTPDC1, PTPMT1, PTPN1, PTPN11, PTPN12,
PTPN13, PTPN14, PTPN18, PTPN2, PTPN20, PTPN21, PTPN22, PTPN23, PTPN23-DT, PTPN3, PTPN4, PTPN5, PTPN6, PTPN7, PTPN9, PTPRA, PTPRB, PTPRC, PTPRCAP, PTPRD, PTPRD-AS1, PTPRD-DT, PTPRE, PTPRF, PTPRG,
PTPRG-AS1, PTPRH, PTPRJ, PTPRK, PTPRM, PTPRN, PTPRN2, PTPRO, PTPRQ, PTPRR, PTPRS, PTPRT, PTPRT-AS1, PTPRT-DT, PTPRU, PTPRVP, PTPRZ1, PTRH1, PTRH2, PTRHD1, PTS, PTTG1, PTTG1IP, PTTG1IP2, PTTG1P2,
PTTG3P, PTX3, PUDP, PUDPP3, PUF60, PUM1, PUM2, PUM3, PURA, PURB, PURG, PURPL, PUS1, PUS10, PUS3, PUS7, PUS7L, PUSL1, PVALB, PVALEF, PVR, PVRIG, PVT1, PWP1, PWWP2A,
PWWP2B, PWWP3A, PWWP3B, PXDC1, PXDN, PXDNL, PXK, PXMP2, PXMP4, PXN, PXN-AS1, PXT1, PXYLP1, PYCARD, PYCARD-AS1, PYCR1, PYCR2, PYCR3, PYDC1, PYGB, PYGL, PYGM, PYGO1, PYGO2, PYHIN1,
PYM1, PYROXD1, PYROXD2, PYURF, PYY, PYY2, PZP, QARS1, QDPR, QKI, QNG1, QPCT, QPCTL, QPRT, QRFP, QRICH1, QRICH2, QRSL1, QRSL1P1, QSER1, QSOX1, QSOX2, QTGAL, QTMAN, QTMAN-AS1,
QTRT1, QTRT2, R3HCC1, R3HCC1L, R3HDM1, R3HDM2, R3HDM2-DT, R3HDM4, R3HDML-AS1, RAB10, RAB11A, RAB11B, RAB11B-AS1, RAB11FIP1, RAB11FIP2, RAB11FIP3, RAB11FIP4, RAB11FIP5, RAB12, RAB13, RAB14, RAB15, RAB17, RAB17-DT, RAB18
